porin activity
Saccharomyces cerevisiae S288C, Gene Ontology annotations

Enables the transfer of substances, sized less than 1000 Da, from one side of a membrane to the other. The transmembrane portions of porins consist exclusively of beta-strands which form a beta-barrel. They are found in the outer membranes of Gram-negative bacteria, mitochondria, plastids and possibly acid-fast Gram-positive bacteria.

Identifier: GO:0015288
Synonyms: porin
Parent terms: is a wide pore channel activity
Aspect: molecular function
Evidence codes: IDA direct assay

Genes annotated directly (1):
- MEX67 (Mex67p): enables, IDA PMID:31753862
